Organism: Homo sapiens
Source: miEAA, GO Annotations indirect mature

microRNAs (4):
hsa-miR-125a-5p, hsa-miR-193b-3p, hsa-miR-26b-5p, hsa-miR-744-5p

microRNA set: C-methyltransferase activity (GO:0008169)
